porphyrin-containing compound catabolic process
Sus scrofa, Gene Ontology annotations

The chemical reactions and pathways resulting in the breakdown of any member of a large group of derivatives or analogs of porphyrin. Porphyrin consists of a ring of four pyrrole nuclei linked each to the next at their alpha positions through a methine group.

Identifier: GO:0006787
Parent terms: is a porphyrin-containing compound metabolic process; is a tetrapyrrole catabolic process
Child terms with annotated genes: heme oxidation (2); heme catabolic process (5)
Aspect: biological process
Evidence codes: IEA electronic annotation

Genes annotated directly (1):
- UROD (uroporphyrinogen decarboxylase): involved in, IEA

Further genes annotated to more specific terms (5):
BLVRB, ABCC2, HMOX2, HMOX1, BLVRA
